# chromosomal duplication syndrome

Organism: Rattus norvegicus
Source: Alliance of Genome Resources disease annotations
Evidence codes: IEA electronic annotation

A chromosomal disease that has material basis in extra copies of a chromosomal region.

Associated genes (3):
- Nqo1 (NAD(P)H quinone dehydrogenase 1): implicated via orthology, IEA based on NQO1 (Hsa)
- Zrsr2 (zinc finger (CCCH type), RNA binding motif and serine/arginine rich 2): implicated via orthology, IEA based on ZRSR2 (Hsa)
- Zrsr2-ps1 (zinc finger (CCCH type), RNA binding motif and serine/arginine rich 2, pseudogene 1): implicated via orthology, IEA based on ZRSR2 (Hsa)

Further genes annotated to more specific terms (58):
Bnip1, Dyrk3, Dyrk2, Srsf4, Neo1, Brip1, Dyrk1b, Mthfr, Dcc, Mthfd1, Napb, Ctss, Gart, Dop1b, Tuba1a, Tgif2, Snap25, Itsn2, Gata1, Synj1, Gdi2, Sod1, Dscam, Meis3, Fmr1,
Rcan2, Mecp2, Igfbp3, Fabp3, Reln, Ercc3, Ercc2, Rai1, Pcnt, Rcan1, Itsn1, Meis1, Ihh, Hspd1, Rcan3, Timp1, Actr1a, Synj2, Hspd1l1, Fxr2, Cbs, Pofut2, Dyrk1a, Dscaml1, Dop1a,
Arpc4, Tgif1, Dbn1, Meis2, Mmp9, Hnmt, Rplp0, Fxr1

Identifier: DOID:0060429
Synonyms: chromosomal duplication; chromosomal duplications; chromosome duplication; chromosome duplications
Parent terms: is a chromosomal disease; is a syndrome; is a Chromosome Aberrations
Child terms with annotated genes: syndromic X-linked intellectual disability Lubs type (1); syndactyly type 1 (1); Trisomy (56)
